Gene list: Insulin Sensitivity Measurement
Species: Homo sapiens
Database: Enrichr library DisGeNET
Set type: genes associated with a disease
Resource: https://www.disgenet.org

Genes (10):
- SLC6A12 (solute carrier family 6 member 12)
- MFSD8 (major facilitator superfamily domain containing 8)
- DMGDH (dimethylglycine dehydrogenase)
- PHGDH (phosphoglycerate dehydrogenase)
- BCL2 (BCL2 apoptosis regulator)
- GRB10 (growth factor receptor bound protein 10)
- CDKAL1 (CDKAL1 threonylcarbamoyladenosine tRNA methylthiotransferase)
- AGBL1 (AGBL carboxypeptidase 1)
- NPAS3 (neuronal PAS domain protein 3)
- MTNR1B (melatonin receptor 1B)
